Organism: Homo sapiens
Source: CellMarker 2.0
Tissue: Heart
Condition: normal

Marker genes (1):
- 610L: experiment (PMID 32882007)

Cell type: CD4+ T cell, Heart
Cell Ontology: CL:0000624
Papers: Cell-Free DNA in Pediatric Solid Organ Transplantation Using a New Detection Method of Separating Donor-Derived from Recipient Cell-Free DNA . Clinical chemistry 2020 (PMID 32882007)
